microRNA: rno-miR-15a-5p
Species: Rattus norvegicus
Database: miRDB v6.0
Method: targets predicted by MirTarget, scored from 50 to 100; a score above 80 is most likely real

Predicted targets, score 80 to 90 (106):
Sec14l4, Helz, Pip4p1, Btrc, Bmpr1a, Fasn, Ccdc28a, Arih1, Rfx5, Zfp362, Axin2, Traf3, Abtb2, Cbfa2t3, Lurap1l, Ccnt2, Cdc37l1, Fry, Sstr3, Rnf144b, Rreb1, Atp1b4, Ist1, Lrig2, Wap,
C13h1orf21, Ppp1r11, Syde2, Socs6, Rere, Tbl1xr1, Adgrl2, Clcn3, Map1lc3b, Dsel, Mink1, Sema6d, Armh4, Nfatc3, Iars1, Stradb, Wsb1, Mesp2, Dync1li2, Stxbp3, Zfp105, Man2a2, Clock, Med26, Zbtb46,
Scoc, Tp53inp2, Omg, Kif1c, Arhgap12, Cdk8, Adamts12, Zfp367, Xpo7, Wbp11, Rbm6, Cyp26b1, Capn6, Spag7, Nrbp1, Mylk, Cdc25a, Abhd13, Dll1, Sall1, Kbtbd2, Slit2, Dixdc1, Kif5c, Cmpk1,
Apln, Dcaf7, Mex3c, Plcxd2, Ret, Peli3, Ipo7, Pam, Ddx3x, Rps19bp1, Myt1l, Cpsf7, Ywhah, Fermt2, Atp11a, Zfp275, Arhgdia, Rab10, Adcy5, Hspa4l, Synj1, S100pbp, Rapgef2, Cnot6l, Lats1,
Rab9b, Mmachc, Ago1, Kcnq5, Adissp, Glud1

Predicted targets, score 90 to 100 (78):
- Zfhx4 (zinc finger homeobox 4)
- Capza2 (capping actin protein of muscle Z-line subunit alpha 2)
- Reck (reversion-inducing-cysteine-rich protein with kazal motifs)
- Crebrf (CREB3 regulatory factor)
- Rnf217 (ring finger protein 217)
- Smad7 (SMAD family member 7)
- Slc12a2 (solute carrier family 12 member 2)
- Mob4 (MOB family member 4, phocein)
- Erlin2 (ER lipid raft associated 2)
- Tll1 (tolloid-like 1)
- Ube4b (ubiquitination factor E4B)
- Nup210 (nucleoporin 210)
- Map2k1 (mitogen activated protein kinase kinase 1)
- Prr16 (proline rich 16)
- Slc22a20 (solute carrier family 22 member 20)
- Spsb4 (splA/ryanodine receptor domain and SOCS box containing 4)
- Kif23 (kinesin family member 23)
- Megf8 (multiple EGF-like-domains 8)
- Polr3f (RNA polymerase III subunit F)
- Borcs6 (BLOC-1 related complex subunit 6)
- Tnrc6b (trinucleotide repeat containing adaptor 6B)
- Vegfa (vascular endothelial growth factor A)
- Reep1 (receptor accessory protein 1)
- Mgat4a (alpha-1,3-mannosyl-glycoprotein 4-beta-N-acetylglucosaminyltransferase A)
- Aff4 (ALF transcription elongation factor 4)
- Cacul1 (CDK2-associated, cullin domain 1)
- Srpra (SRP receptor subunit alpha)
- Cdk17 (cyclin-dependent kinase 17)
- Colq (collagen like tail subunit of asymmetric acetylcholinesterase)
- Ythdc1 (YTH N6-methyladenosine RNA binding protein C1)
- Zbtb39 (zinc finger and BTB domain containing 39)
- Dclk1 (doublecortin-like kinase 1)
- C13h1orf74 (similar to human chromosome 1 open reading frame 74)
- Pth (parathyroid hormone)
- Nectin1 (nectin cell adhesion molecule 1)
- Tgfbr3 (transforming growth factor beta receptor 3)
- Sepsecs (Sep (O-phosphoserine) tRNA:Sec (selenocysteine) tRNA synthase)
- Pafah1b1 (platelet-activating factor acetylhydrolase 1b, regulatory subunit 1)
- Cfap45 (cilia and flagella associated protein 45)
- N4bp1 (Nedd4 binding protein 1)
- Phf19 (PHD finger protein 19)
- Ccdc32 (coiled-coil domain containing 32)
- Spta1 (spectrin, alpha, erythrocytic 1)
- Ash1l (ASH1 like histone lysine methyltransferase)
- Nuak2 (NUAK family kinase 2)
- Sptbn2 (spectrin, beta, non-erythrocytic 2)
- Wipi2 (WD repeat domain, phosphoinositide interacting 2)
- Tlk1 (tousled-like kinase 1)
- Tmem178b (transmembrane protein 178B)
- Pwwp2b (PWWP domain containing 2B)
- Tbp (TATA box binding protein)
- Wee1 (WEE1 G2 checkpoint kinase)
- Islr (immunoglobulin superfamily containing leucine-rich repeat)
- Bicd1 (BICD cargo adaptor 1)
- Zfyve1 (zinc finger FYVE-type containing 1)
- Pip4p2 (phosphatidylinositol-4,5-bisphosphate 4-phosphatase 2)
- Chac1 (ChaC glutathione-specific gamma-glutamylcyclotransferase 1)
- Ncs1 (neuronal calcium sensor 1)
- Usp42 (ubiquitin specific peptidase 42)
- Zc2hc1a (zinc finger, C2HC-type containing 1A)
- Lrrc32 (leucine rich repeat containing 32)
- Otx1 (orthodenticle homeobox 1)
- Uqcrq (ubiquinol-cytochrome c reductase, complex III subunit VII)
- Cdca4 (cell division cycle associated 4)
- Zfp622 (zinc finger protein 622)
- Pced1a (PC-esterase domain containing 1A)
- Entpd7 (ectonucleoside triphosphate diphosphohydrolase 7)
- Ahcyl2 (adenosylhomocysteinase-like 2)
- Higd1a (HIG1 hypoxia inducible domain family, member 1A)
- Tfap2a (transcription factor AP-2 alpha)
- Ccne1 (cyclin E1)
- Arl2 (ARF like GTPase 2)
- Nup50 (nucleoporin 50)
- Luzp1 (leucine zipper protein 1)
- Sec61a1 (SEC61 translocon subunit alpha 1)
- Wnt7a (Wnt family member 7A)
- Rai2 (retinoic acid induced 2)
- Tbpl1 (TATA-box binding protein like 1)

Transcript models since retired from RefSeq, score 80 or more (1):
- NM_001107005
